microRNA set: heart trabecula morphogenesis
Species: Homo sapiens
Database: miEAA, miRPathDB GO Biological process mature

microRNAs (3):
hsa-miR-101-3p, hsa-miR-181a-5p, hsa-miR-363-3p
